Organism: Homo sapiens
Source: Enrichr library Rummagene kinases
Set type: gene sets mined from supplementary tables of open-access papers
Resource: https://rummagene.com/

Genes (34):
BIRC8 TOLLIP TOM1 TOMM20 TOMM40L TPM1 TPP1 TRAF7 TRAK2 TRIM33 TRPC1 TRPM7 TRPS1 TRPV2 TSC1 TTL TUBB2A TUBB2B TULP4 TXN2 UBE2E1 UBE2H UBP1 UHRF2 UTP20
UVRAG VAT1 VEGFB VPS13A WASF3 WDR4 XIAP XPR1 ZNF12

Set: PMC3628108-emmm0005-0531-sd6.pdf-48-TNIK TNIK
Study: PMC3628108
